# hsa-miR-375

Organism: Homo sapiens
Source: miRecords validated targets

Validated targets (3):
- JAK2 (Janus kinase 2): PMID 20548334
- YAP1 (Yes1 associated transcriptional regulator): PMID 20100814
- YWHAZ (tyrosine 3-monooxygenase/tryptophan 5-monooxygenase activation protein zeta): PMID 20215506
